Phenotype: Occipital myelomeningocele
Species: Homo sapiens
Database: Human Phenotype Ontology gene annotations
Identifier: HP:0007271
Parent terms: is a Occipital meningocele

Genes with this phenotype in their diseases (1):
- INPP5E (inositol polyphosphate-5-phosphatase E): Joubert syndrome 1 (OMIM:213300, occasional)
